# r1 part of lateral pontine nuclei

Organism: Mus musculus (genes given as human orthologs)
Source: Harmonizome dataset Allen Brain Atlas Adult Mouse Brain Tissue Gene Expression Profiles
Set type: tissue
Association: gene-tissue associations by differential expression of gene across tissues
Measurement: gene expression by in situ hybridization

High expression (1644):
BICRA, VWA1, GYS1, WFDC8, DCDC2, BMAL2, ARHGAP23, KYAT1, LAMC1, ABCC12, MRPL21, GNB1L, NEUROG3, BPIFB6, LOC100129520, GPX5, MSLN, VAV1, WDR46, DNAAF11, FAM171A2, PEX16, MTRR, SUV39H2, B3GNT8,
CD74, CPT1B, TNFRSF17, NTMT1, MYLK, HINT3, MARVELD2, THBD, STYXL1, TALDO1, HMG20B, ITIH5, NKAIN4, PROP1, HEMK2, NUP42, NFYC, CD247, FBXL4, CCN2, EMC6, NANP, SLC22A6, ORC1, DBT,
TTLL12, TMEM63A, LRFN3, RAB8A, WDFY3, NDRG1, MFSD2A, RHOG, STIM1, PMS1, GALK1, SCP2, COL1A2, P2RY10, CDC42EP1, HTR3B, TLCD4, KIF2C, TMED9, PLOD1, NFU1, PHF14, PPRC1, TTYH2, FOXF1,
ASF1B, PPIH, EEIG1, POLE3, MYOC, ACTC1, NDUFB4, CCL22, BCO1, RIDA, CSHL1, DNAJC24, PLA2G15, NHSL1, ZBTB11, RBM12, PRSS23, PNPLA2, AVPR2, PRDX1, PLD2, C1QTNF2, BPGM, DMAP1, C19orf81,
CDC73, D2HGDH, KATNIP, AIF1L, NUDCD1, CSRNP1, SCARB2, SLC28A2, TRIM68, CFAP68, LPAR1, SLAMF7, IAPP, UBE2G2, FGD6, BCS1L, ARF6, TMEM71, JADE1, MACROD1, ITGB4, VKORC1, DET1, KRT14, FHL5,
GTF2A2, TRIM50, SLC45A1, GRHPR, SKIC3, LSM4, GRN, CPLX4, MMP9, SEC31A, MAGEA11, SLC27A3, H3C15, TMEM267, MORN5, KRT25, PIGN, CYP2E1, NUDT1, POU2AF2, ZFP42, TXNDC16, SLC2A8, LENG1, VWF,
ACSS2, SYNJ1, GNGT2, LMO4, MAGEA10, ZNF569, DES, ANKRD49, SPARC, ADH7, CD81, RANBP17, TMEM100, NCOA2, SNX20, DUOXA1, ITSN1, CDKAL1, NOTCH3, HORMAD1, CPVL, PAICS, SDCBP, PAPLN, TMEM125,
FTO, CAMSAP3, HEPACAM2, ZNF354A, LUC7L, ESCO2, RAB7B, TARS1, PTGER1, GTF2H1, SAYSD1, BRMS1L, SLC44A1, XIRP2, ARRDC5, ABCA12, DTNB, ZMAT5, RAB5B, GFI1, DMRT2, ORMDL3, CD209, CRISPLD2, ALG9,
G3BP1, ZBTB1, SDSL, ZNF2, NDC1, ACTA1, ZHX1, ZNF22, FA2H, PLEKHO2, GPT, TRIM39, ASPN, PCDHGA6, GPX4, LEO1, ENAM, DIABLO, PHF23, QPCT, SLC16A1, RETSAT, NFKB2, ARHGAP4, ADRB2,
GGT1, GRHL2, SPTLC1, PHLPP1, HHAT, PTGDS, DDIT4L, ZNF276, TBL3, SERPINB1, FAM199X, CRX, MEF2B, SLC13A3, HLA-DQA1, PRICKLE3, TREX1, LRRC14B, HOXD9, BORA, PARP12, CCDC106, LRG1, LSM2, NPHP1,
KLHDC3, PDGFB, GNGT1, RNF213, LETMD1, ZNF263, ABHD4, PHLDA2, CNN1, JAK2, ADHFE1, GFPT2, CCNB1, PAFAH2, TIMD4, CARHSP1, AQP4, SPAG1, CCL19, MRPS21, SYT15, ARSK, MEPCE, BBS2, MRPS35,
RASSF2, NAB2, F2, ZNF446, NEK5, C1orf198, SFT2D2, CASKIN2, FAM89B, PRSS16, SCYL3, OLFML3, NADSYN1, SBF1, MRPS22, LDOC1, RGS1, OPN1LW, NEDD9, P2RY13, C2, RBM17, SASS6, PHLDA1, RALGDS,
FBLN1, KLKB1, BMP5, BCAN, KATNBL1, TGM1, SSC4D, IK, ADAM9, FGFR1, MRPL58, CFH, TOB2, DYNC1H1, MVP, SCNM1, ART4, SIRT3, NOX4, LAMB2, CD320, RPAP2, DCPH1, DPY19L2, NRG4,
RPS13, KASH5, AZGP1, MPV17L2, LRRD1, PXMP4, FMOD, TRAM1, TNFRSF14, DSN1, CEP63, ENO4, RAB5A, SMARCA4, FGL2, DNAJC8, MRGPRX1, BSPRY, DNAAF5, TRPT1, MYL9, ALDH1A2, MRPL20, EAF2, S100A16,
GLTP, BCL2L10, RPS6KA6, GNMT, CSRP1, IL21, CCNA1, MATN1, CELA1, HOXC11, IGF2, FAABTP, CD200R1, DAAM2, HOXC10, FLT1, NHERF4, RPL35A, TMEM184B, TSPAN8, ALS2CL, ENOX2, SNU13, BTK, PAN3,
RUBCNL, NIPSNAP3A, GGCX, YIPF4, AHNAK, PFDN2, PLCZ1, HGD, KEL, PSAT1, ATP1A2, TMEM64, RBM48, KMT5C, TBC1D23, FBLIM1, GATA2, WNK1, ELOVL3, DMTF1, DTX1, HVCN1, P2RY2, SURF6, CCL21,
DMRT3, SERPING1, EMILIN2, METAP1D, BEND5, GK2, FBXO2, LITAF, CCN4, BFSP1, LDLRAD3, WSCD1, MMP11, MED7, PTGR1, PACS2, ACR, NLRP5, MAPKAP1, KDM2B, TXNRD2, GPC6, AKR1B10, ZMAT2, TMEM39B,
PROKR2, MCM8, TASP1, DDO, TGS1, RBPMS2, UPK3B, CAVIN2, GJA1, ARHGEF10, SLC25A23, CMTM5, CXCL16, SOX10, RRP12, TIMP3, OSR1, KBTBD12, EXOSC3, VAMP8, C19orf25, SPEF1, MDFI, OAS1, VSIG1,
BCL6, CCDC83, MGARP, PRR5L, BET1, DUSP19, RBBP8, NMRK1, RASIP1, GTPBP10, LMBR1L, PRMT7, TSLP, OMA1, DEPTOR, DNAJB8, XRCC4, RNF40, ANKRD61, NDUFAF1, SPATA16, CTNNAL1, ADAMTS4, SLC26A11, DERA,
NT5DC1, ALOX5AP, SHROOM1, HNRNPF, ATG7, SLC2A1, C1GALT1, HSD17B13, LAIR1, SCAMP3, NDE1, YTHDF2, CDC42EP5, CD8B, FTCD, NRAP, PICALM, GFAP, TTC3, PGLYRP1, CA14, NME3, C1orf174, MTMR9, N4BP2L2,
OSBPL5, TAPBP, LAP3, LSM12, STK40, EBP, KDF1, SLC25A24, ALG14, MYO1C, BTF3L4, NAA15, RCBTB2, RBM46, NHP2, EFHD1, SLC10A3, ITIH2, FMO1, CYP1B1, PYGL, MTHFD2, SPP1, C3, PLEKHG3,
MAGT1, JUND, PLA2G10, ARRDC1, MDK, ODAM, PRPH, AOAH, SLC19A2, SYNGR2, PRR14L, ELL, MRGPRX3, RNASE4, ERICH6B, POFUT3, EMP2, ARG1, PHPT1, GLYR1, CD248, LMTK3, FXYD5, SLC47A1, IFRD2,
MBD4, FEZ2, LOC81691, DNAJC15, VANGL2, PELO, OSBPL2, CCL24, TAS1R1, TMEM25, RFK, S100A14, MTARC1, EFCAB5, CD226, FABP5, IRX3, CCN5, ENPEP, EPPIN-WFDC6, UGT1A3, GOLT1B, AMACR, SPTY2D1, AIRE,
SLC17A2, AKAP10, SH3BP2, PLLP, HACL1, PLD4, LRCH4, ADAMTSL5, FBP2, QKI, SLC22A8, TMEM234, SH2D1A, ATF7IP2, NPR3, MACROH2A2, TCIRG1, POLD2, ALDH1L2, SULT1C3, SERPINE1, NHLH1, HDDC3, CDC14A, SDC4,
UBE2A, S1PR3, GPR55, ABCD1, CHAD, CWC15, DRG1, PDC, PRDM4, EPN2, MTMR10, ANLN, ZFP91, CCRL2, TCTA, ZC3H12A, ARHGDIB, REEP6, P2RY12, ASPDH, HYCC1, TMEM38B, ITGB5, PDZK1IP1, PIK3R6,
TIPE1, MYPN, ZDHHC9, REEP4, HAUS8, ZNF436, LOC390937, SLC4A2, RAB27A, PPP4C, PRMT2IP, SLCO1A2, PELI3, FN1, TCF21, BAIAP2L1, CMTM8, FANCB, FKBP11, SEMA4B, ELOF1, GFI1B, IL23A, MRPL32, ZNF420,
SKIDA1, SHKBP1, ZNF627, HSD3B2, TTLL3, RPS6KA4, FGFR4, SGK2, CEP170B, APBA3, MYH3, CDX1, NIBAN1, CATSPER3, BTC, SELENOP, TNFSF14, ARHGAP19, MS4A6A, TMEM143, GPR142, NOS2, ZC2HC1C, ZCCHC24, TLR2,
UQCRQ, SLC7A5, SERPIND1, ICOS, PARVG, TMUB1, PELI1, RABEPK, EGFL8, PLA2G4B, FAM217A, CDC20, FBXO32, DDHD1, MOBP, CDO1, TSG101, BPIFB4, HTRA3, DNAH10, ANTXR2, TUFT1, HLA-A, PRMT6, FOXS1,
FZR1, TEX55, CCS, LDLRAP1, ZPR1, ELOVL1, ACSM3, HEY2, RAB19, GZMH, NUAK1, C2CD4A, LYZ, RTN2, NUDT2, CDCP1, RNF13, HSPG2, MGAT1, DAPP1, KLHDC8A, ID3, LY6E, PDZK1, ZSWIM3,
INTS1, ADH1C, HOXA5, YTHDF3, PRELP, TRMT6, POPDC2, LYZL6, FBXO5, HCAR2, YIPF6, CDKL4, VN1R4, MAN2B1, PTN, TAF1A, ACTG2, UGT2B28, BMP15, RNF139, RASSF9, SPINT4, RNF151, RSBN1L, PSMG2,
IGHMBP2, CLDN11, SLC26A6, VARS1, PDGFRB, COL5A2, ATXN7, CA3, RAB13, ARL9, NAGA, LDHC, TWSG1, CIAO3, MEX3A, STMN4, TGFB1I1, RAF1, ARHGAP22, SHOC1, F13B, MOSPD1, ELMO1, LMO2, BGN,
MZT2A, UGT2A3, PIGF, PELI2, SLAIN1, MPPE1, CRIPTO, ZNF770, CEACAM20, BCL2L13, ZBP1, ANO9, HYCC2, LAMA5, SOFU1, ALOX15, DHDH, TMBIM6, IRGC, MS4A5, UBE4A, CELA2A, RAD51, BCKDK, CPXM2,
ALDH3A1, VWA8, DPPA4, CFTR, EYA1, SLC51A, C8orf33, FBXO8, ACTA2, FGF9, HMGCL, ZPLD1, PLEKHF2, PACRGL, METTL21A, CANT1, ETFDH, CCDC81, CAPZA3, OCEL1, HYLS1, TREX2, GBP4, CCL17, ARHGEF2,
SYCN, CDCA5, CHIA, LPO, DBP, AAMP, GATM, EGLN2, CSNK2A1, RUSC1, CLDN18, HECA, EFEMP2, SLC6A12, PMP22, MBP, TMEM229A, UTS2R, SLC10A7, GPAT2, MYRF, NLRX1, UXT, GPN3, WWC2,
MMRN1, GHRL, PINX1, MFAP5, C5orf47, CDK2AP1, GCGR, HCK, HES6, THEM5, PADI6, IGFBP7, KCTD5, GAMT, LEFTY1, EEA1, EMCN, CHRNB1, CXCL12, PUM3, NCSTN, RBMX2, ESAM, RIOK2, MYOG,
LYG1, AADAT, CREB5, ARHGAP9, SERPINI2, PRAM1, MCRS1, RNPEPL1, CYP1A2, SLC13A4, SBNO2, DHRS7C, AP4B1, SLC15A2, UBE2F, SYPL1, VSIG2, ATP1B3, SLC4A1, MNS1, VIM, FABP12, FETUB, PABPC4L, BRWD3,
MAPK6, TESPA1, IGFBP5, TNFRSF11B, KCNJ1, STAT6, NUP88, AGTRAP, PAF1, FGF3, MS4A7, LTB4R, SLC23A1, TMEM53, C19orf47, BLMH, PLEKHM1, NPC1L1, SCPEP1, DAPK2, NPHS2, ACCS, CD36, SLC26A2, LAPTM5,
C1orf56, VAMP3, PHKB, MYL6, DRP2, SERINC5, PRPF8, PLEKHF1, ZWILCH, FASTKD5, MRPL39, SLC27A4, JAG1, RAB2B, RAD23B, GJC3, RIPPLY3, CD47, SERPINA1, CNBD2, ESPL1, PALLD, ACOT4, HAUS1, SMOC1,
SERPINA6, LOC102723903, GJB6, STX6, FANK1, SLC44A4, MPLKIP, ENG, EIF2B4, NEURL3, ZFYVE19, C16orf54, NPFFR2, GJA3, TMEM219, IGF2BP3, WIPI1, WDR27, BHLHA15, AZI2, TFPI, TSLIG3C, MPST, FAM13C, PLIN4,
DENND2B, SPATA19, CCNO, HSPB8, FGR, FOXRED2, CISD2, CASR, KAT2B, PPP1R9B, PSMD10, BMP2, EFCAB14, HSD17B2, APEX2, ACER2, SSR2, MFNG, ZDHHC13, DTNA, PPEF1, GIN1, TMEM253, ZNF780B, FBXO44,
EBF2, CNGB3, SLC30A8, ECH1, COL1A1, OLIG2, ACTB, KIF17, SECISBP2L, LTAP1, PRKCSH, RHOBTB3, VAX2, TBPL1, RPP30, POU5F1, OR51E1, IGF2BP1, IL17RB, NUTF2, ADAT2, ANKS3, SPON1, LINS1, NAT1,
SLC2A5, PCDHB14, H1-2, SAG, ICAM4, ECT2, IL38, SLC16A3, FGB, TJAP1, ESRP1, ECE1, OCRL, ARHGEF18, METRNL, RAD54L, RPS27L, MAT1A, NIT2, TBC1D10B, PIF1, GCLC, MAK16, FGFBP1, RAB31,
PLAAT3, PAK2, ANO1, GYS2, SLC7A11, NUMA1, COL9A1, NKG7, NME6, TNN, CREB3L1, APP, BMX, DNA2, SPRY1, CCNB2, CCDC93, PLEKHA1, TNK1, CSF1, CDH23, GPX8, BMP10, LIPN, ACOT12,
CAV1, ABCB4, VSX1, DAAM1, IGFBP6, BRPF3, FANCC, LRRC32, UGP2, MAP7, MELTF, DBI, CDC27, PRRG1, UNC119, PDGFD, TUBB4A, DENND1C, GET3, FIBIN, PDHB, C1S, CYP51A1, DUSP11, KIAA0040,
CERS2, IL36R, GUCA1B, SMPD2, STMND1, CARNS1, WDR5B, EFEMP1, PIGY, SFRP4, LIPE, SLC44A5, LPAR6, LZTS2, UACA, SAXO1, DNASE1L3, TAF6L, GLUL, HOOK3, GTF2F2, GSTA3, EMP3, RHEBL1, OR52H1,
NUBP1, PPP4R1, GTF2E2, CCNA2, ANKRD24, KCNC4, A4GNT, RALGPS2, VTN, CYP3A5, OAT, CREM, TMCC3, ANGPT2, NPC1, PTDSS2, TRRAP, SPATA9, STK11IP, TMTC4, ICAM1, LIPM, CPA2, PRR5, ZNF790,
S100B, SCAMP4, BBOX1, TCIM, CDT1, GARRE1, CCR5, FBN1, ANKH, USP6NL, KRT17, ARHGAP21, CREB3L3, AK3, UNG, KLK3, SYNJ2, SIGLEC10, CMTM3, ZSCAN22, CCDC198, ANXA5, SDR16C5, SSTR1, ITPRIPL1,
LYZL4, MCEMP1, FAM178B, CD4, AGXT, LOXL3, GOLT1A, IDNK, DEPP1, DAB2, HLF, SELL, TIGD3, SLC34A1, EPHX1, MEFV, TDRD3, ZNF618, GPR34, ZNF334, RPL10, RUFY2, PPCDC, THAP2, PROC,
CD14, SOX17, CCDC22, ADAM11, DCAF17, DRD5, NMI, H2AZ2, SSH2, AHCYL2, PTGFR, RNF170, RNMT, INO80, TXNIP, SCAMP2, ZNG1A, RRP36, TMEM97, SUN3, NFIL3, MAPK8IP2, ARMH1, MEP1A, ALKBH5,
MYBL1, MBD1, CTSS, AEBP1, ZNF804B, GNG11, MCRIP2, SYTL4, LONRF3, C2orf76, TRIP4, TPPP3, SS18L2, UNKL, TOP3B, FBP1, AP3S1, TGFB1, CLDN6, CHD4, LOC152586, NTN3, CD180, TMA16, TPST2,
EVL, NMUR1, GUCY2D, FAM228A, TAF13, QDPR, DLGAP4, C2CD4C, ALDH1A1, GIMAP4, FASLG, TNFRSF1A, GPN2, GPR65, PRELID3B, CA5A, GNB2, INTS12, AP2S1, C5AR2, NUDT9, BTN1A1, NHERF1, SMIM19, CASP7,
HOXA9, CALML4, C5orf46, CP, FOXD2, ALDH1L1, HMGCS2, METTL22, EGFR, SAMHD1, C1QA, PIK3C2B, ATP6V1B1, TMC1, LIAS, CYP11A1, HLTF, ANGEL2, CD5, MRC1, DPF2, CSNK1E, CHRNA10, CYP4F8, FPGS,
AKT1S1, TRAF5, ALPG, PGLYRP2, SNAPC4, FTSJ1, EBI3, STK31, GULP1, GPRC5B, GET4, UFSP1, SIAH3, AIMP2, USP16, SARDH, EXO5, RPL37, RFTN1, MGP, BID, TNFRSF19, MST1, GNPDA2, APOC4,
GRK6, SLC25A32, PLPP2, PIK3C2A, PAH, GPR75, RBP4, PRKAB1, USP25, MAN2A1, EPB41L5, NUPR1, ADAMTS1, CABCOCO1, GFRA4, CKAP2L, HTR2A, CCP110, ST6GALNAC4, LOC101929469, MIA2, LRIG1, IL33R, FARS2, LGALS9B,
WDHD1, NOP9, EPCIP, NUP35, OTUD6B, TOR1B, NEUROD4, OGFOD3, VWCE, SFTPA1, SSPN, CYP39A1, VILL, SERINC3, FIMP1, LBH, HAS1, SERPINA7, ISYNA1, UPK1B, HJV, CRIP1, AOX1, GSTM4, ATP1A4,
GUSB, SI, MRGPRG, CST7, GTF2I, TSHZ1, KCNJ8, GALNT5, SLC6A6, GAST, FCGRT, ARHGAP29, MRI1, GLIS1, ZNF726, PLEK2, GLE1, ADIPOQ, ASB11, ADAMTS7, ERN1, ZNF707, ACRBP, TLR6, MUC13,
CCNE2, BUB1, ASIC5, PLSCR1, POU2AF1, SLC19A1, KDM8, CYP27A1, KIF18A, GARIN5B, UPK3BL1, PDE6D, UBE2T, GPR143, CLDN8, CYP8B1, RASSF6, OR1L8, TATDN1, TFB1M, CCDC14, SNRPB2, PDCD11, CBR1, WWOX,
MED27, TMEM161B, RADIL, ABCD4, ARHGEF10L, PTPN6, CEP41, JARID2, PLAC1, EGFL7, ERRFI1, NUDT15, AAR2, PDE6A, DOK7, SMIM8, SLC7A6OS, TAGLN2, MARF1, EIF3E, COXFA4L2, SNED1, SMS, ZBTB25, VMO1,
SP1, ACTN4, HTRA2, CALML5, RAB39A, RPF2, LAMA1, OR1S1, CDCA7, FKBP9, RBM47, ALG8, METTL18, TMEM37, CTF1, DNASE2, SIPA1L2, YPEL3, ARHGAP17, SOWAHB, DKK1, MUSTN1, TSPO, PPP1R14A, A4GALT,
CDC50B, COX4I1, LRRC63, ANXA1, ENPP6, GRIN2D, ARPC1B, TAS2R40, RGS14, PWWP2B, LIPF, DOCK2, DUOXA2, COL13A1, AP1G2, C16orf96, KIAA1328, GSN, EXOSC7, COX5A, UBE2M, CCDC77, ITPKB, FSTL1, GRK1,
TFCP2L1, GPSM1, KLHDC9, BIK, TSPAN9, IFFO2, PPP1R14D, UPF1, SPCS2, VAMP5, IL17RD, FASTKD4, NDUFB3, CD86, ST7, ABCD3, ATP6V0A4, CRABP2, GNAS, MASP2, GBP2, ZNF507, IFNAR1, TRIM31, OR10P1,
ALX1, ART5, GJB1, BMPR1B, UBL7, ZNF449, KY, FERRY3, CCR10, TMEM17, MRPS18B, ALOX12B, HOXC8, CSN3, SPON2, TUT4, PTPMT1, CAVIN1, COLEC10, TM4SF4, TRAPPC5, MT-ND3, CAPN9, ZC3H4, CERS5,
RFC4, IL2RA, RFC3, SIRT5, F3, TADA2A, HPSE, ZC3H11D, GARIN2, XAB2, CLPSL2, ITGA10, CLRN1, MPG, RUNDC1, MCCC2, METTL14, INTS9, IL13RA2, UCP2, ZKSCAN5, RAX, NAALAD2, MICALL2, NOTCH2,
MPO, MRPL1, MRPS5, CPN1, KIFC1, CPA1, SFXN1, PSKH1, UNC13C, ATG4A, FLT4, SOX6, TAS2R42, LHFPL6, THBS1, CNTN2, PIGQ, KLHL24, MAST3, RNF180, ADAD1, C1QC, ANGPTL3, LRRC71, OR5A1,
SYCP2, ZMPSTE24, LCMT1, PLD1, TMEM52B, LATS1, TTC29, RALY, AARSD1, JUN, CFAP418, FHIT, DHRS3, COL12A1, CIB3, TESMIN, IARS2, ZBTB14, COL6A2, ARHGAP30, RPS4Y1, TRDN, CHSY1, ZFYVE21, DCBLD1,
SLC38A7, CLIC4, TASL, METTL5, CDV3, MAB21L4, GMFB, ANAPC13, TKTL2, TMEM132D, ZNF444, CHCHD6, ADI1, GFY, LXN, GPR6, CD79B, TLX1, SOS1
